Organism: Homo sapiens
Source: Enrichr library lncHUB lncRNA Co-Expression
Set type: genes whose expression correlates most with the named gene across public RNA-seq samples
Resource: https://amp.pharm.mssm.edu/lnchub/

Genes (100):
ADAM22 ADGRB3 ADGRL3 APC2 ARHGEF9 ASTN1 ATCAY B3GAT1 C14orf132 CACNG7 CADM2 CDH10 CLASP2 CLIP3 CRMP1 CTNND2 DNAJC18 DNER DNM3 DPP6 DSCAM ELAVL3 FAM168A FAM171B FMN2
FXYD6 GALNT13 GDI1 GNAO1 GPM6A GPR158 GPR173 GRIA3 GRIA4 GRID2 GRIK2 GRIK4 JAKMIP2 KIAA0408 KIF1A KIF3A LASP1NB LHFPL4 LRRC4C LRRTM2 LRRTM3 LSAMP MAP2 MAPK8IP1 MAPT
MAST1 MTCL3 NALCN NAP1L3 NCAM1 NIM1K NLGN2 NOVA2 NRCAM NRXN1 NRXN2 NTRK3 PCDHGA1 PCDHGA10 PCDHGA11 PCDHGA12 PCDHGA2 PCDHGA3 PCDHGA4 PCDHGA5 PCDHGA6 PCDHGA7 PCDHGA8 PCDHGA9 PCDHGB1
PCDHGB2 PCDHGB3 PCDHGB4 PCDHGB5 PCDHGB6 PCDHGB7 PCDHGC3 PCDHGC4 PCDHGC5 PHYHIPL PIANP PNMA1 PPP2R2B RFTN2 RUFY3 SCAMP5 SCD5 SEPTIN3 SHISA7 SV2A SYT11 TMOD2 TRIM9 TTBK1 UNC79

Set: NCAM1-AS1
